Transcription factor: GPBP1 (GC-rich promoter binding protein 1)
Species: Homo sapiens
Database: ChEA3 tissue library, hematopoietic
Content: genes co-expressed with the factor in samples of this tissue

Co-expressed genes (300):
DNM1P31, TIMM10B, RP11-132E11.4, ZFYVE19, RP11-451O18.1, SUMO2P14, CRYBG3, LRCH1, GPR22, ARMCX3, SNURF, GPHRB, MYO5C, STAG3L3, TBC1D15, ZNF80, COPB2, NOXA1, KLK7, SIN3A, RFC1, ZNF814, STAG3L1, NOTO, SAV1,
TMBIM7P, SLC35G3, BMPR1AP2, MT1CP, PLEKHM3, YTHDC2, UNC93B4, TOP6BL, IGLV3-9, ZNF37CP, LYG2, CH17-60O17.5, UNC93B2, GRM4, IGHV4-31, USPL1, AC008074.1, BMS1P13, LDHAL6CP, PHF11, GABPB1, AL354828.1, RPS6P20, CNPY4, DDX47,
OLAH, CHD6, NOXO1, HMCN2, MEI1, HNRNPH1, AC007253.1, KCNJ9, CCRL2, CTB-50L17.14, RP11-611O2.3, BRAP, RIMKLB, DCLRE1C, NPHP1, PPP1R36, SLC5A3, IGHV4-55, HSD17B7, TRIM55, BMPR1AP1, RP11-52B19.10, PRELID3A, HCRTR1, FKRP,
NICN1, ARPP21, GRAMD2A, AC016712.1, GPR15, MS4A18, ACKR2, RPS10P2, AC115115.4, WBP2NL, CCDC82, DNAL1, EML4, RERG, ZNF799, ARHGEF4, RP1-145M24.1, ROCK1P1, NUCLEOLINP1, RGS17P1, TMEM210, UNC45B, C4orf46, ISG20, CCDC38,
RP1-76C18.1, TAC4, RPL15P3, BOD1L1, CELA2A, RP11-680E19.1, STRN3, SLC30A2, APOA2, ZNF843, ZNF839P1, LHFPL5, GPALPP1, MOGAT3, RIMS3, FFAR1, ZNF594, OR6C1, GIPR, AC104634.3, CENPCP1, CTC-311G1.1, PDK1, SLC28A2, TEKT2,
SAT1, KCNC2, VPREB3, CYCSP2, PRR9, CTXND1, RPS24P14, ADNP, GDAP1, HTATSF1, MDM4, NUTF2P8, NUP133, WNK4, PSMD10P2, PIBF1, CNTNAP5, RP11-809N15.3, H4C16, NPFFR1, RP11-234A1.1, ZNF213, ABC7-42418200C9.1, KLHL31, BSND,
MCOLN3, TSPAN14, LUC7L3, GADL1, ELOCP18, MAPK13, RP11-747H12.7, PTPN2, TPTE2P6, HMGB1P41, AC073657.1, GBP4, MEIS3, CCDC27, HSP90AB7P, GRIN2B, WTAP, MAS1, TRPV3, PLXDC1, SMG7, ZNF221, SLC60A2, GBP6, NID2,
NPM1P33, GGT6, SLC51B, CCDC200, SIM2, SCLT1, SACK1E, ZNF626, RP11-462B18.1, GPLD1, GALNT9, RP11-142C4.4, IGLL3P, RPL18AP17, HERPUD1, LCTL, ZBTB33, SSTR2, FNIP1, PMS2P7, RPL12P29, SLC29A4, AC090625.1, SAMD5, ZC3HAV1,
CLDN4, BMS1P1, PAN3, PIP5K1P2, RP13-198D9.4, ZDHHC8BP, GS1-124K5.2, RP11-368M16.5, CTB-23I7.2, ADAMTS7P4, PAEP, TIA1, TMEM130, RP1-296G17.3, HSD17B13, ADAM29, NDUFA5, TNPO1P1, PDE4C, NOS2P3, BMS1P12, DFFB, SLC1A2, PRDM1, PCID2,
TMPRSS11B, RBFOX3, ZNF586, DRAXIN, KIAA1210, ZCCHC4, CYP21A2, ARK2C, CTD-2623N2.3, VPREB1, VSTM4, SLC33A1, SV2C, DYNLT1, NGLY1, AP001052.1, POF1B, CNKSR1, CHDH, TCP11L1, CFAP74, RP11-58E21.1, PAQR3, AC003006.7, TMEM238L,
CIMAP3, CHD1, KRT15, KRABD5, PRSS27, MAP1LC3B2, PRKN, RP11-302K17.3, POPDC1, RAB36, RAD52, RP11-492D6.3, METTL2B, CPT1C, USP32, NKAIN4, TLR10, ADARB2, PROCR, FEZ2, AFG1L, NOL3, E2F3P2, RP11-673E1.3, SCIN,
LRIG1, MAP3K9, MRPS17P1, SLC7A9, RGS9, PDP1, C1QTNF9, NANOGP1, ZIK1P1, MYH7B, RP11-23E10.4, GTF2IRD2, SLC1A6, SYP, FFAR4, AC131263.1, P2RX5-TAX1BP3, PTGR2, OPRK1, SPATA21, SLC6A4, PRR27, USP49, MLPH, BNIP3P28
